Canavan disease
Xenopus tropicalis, Alliance of Genome Resources disease annotations

A leukodystrophy characterized by onset in early infancy, atonia of neck muscles, hypotonia, hyperextension of legs and flexion of arms, blindness, severe mental defect, megalocephaly, and death by 18 months on the average that has material basis in homozygous or compound heterozygous mutation in ASPA gene encoding aspartoacylase on chromosome 17p13.

Identifier: DOID:3613
Synonyms: ACY2 deficiency; Aminoacylase 2 Deficiency; ASPA Deficiency; Aspartoacylase Deficiency; Aspartoacylase Deficiency Disease; ASP Deficiency
Parent terms: is a autosomal recessive disease; is a leukodystrophy; is a Nervous System Heredodegenerative Disorders
Evidence codes: IEA electronic annotation

Associated genes (2):
- aspa (aspartoacylase): implicated via orthology, IEA based on ASPA (Hsa); IEA based on ASPA (Hsa), Aspa (Mmu), Aspa (Rno)
- sod2 (superoxide dismutase 2): implicated via orthology, IEA based on Sod2 (Mmu)
